Organism: Homo sapiens
Source: Probes & Drugs

Targets (13):
- KMT2A (lysine methyltransferase 2A): biochemical pActivity 4.4
- NPSR1 (neuropeptide S receptor 1): biochemical pActivity 5.0
- FBXO3 (F-box protein 3): biochemical pActivity 4.7
- MEN1 (menin 1): biochemical pActivity 4.4
- THRB (thyroid hormone receptor beta): biochemical pActivity 4.15
- ALDH1A1 (aldehyde dehydrogenase 1 family member A1): biochemical pActivity 7.05
- TDP1 (tyrosyl-DNA phosphodiesterase 1): biochemical pActivity 5.3
- RECQL (RecQ like helicase): biochemical pActivity 4.62
- FFP: biochemical pActivity 4.3
- MCL1 (MCL1 apoptosis regulator, BCL2 family member): biochemical pActivity 5.84
- MAPT (microtubule associated protein tau): biochemical pActivity 5.0
- POLB (DNA polymerase beta): biochemical pActivity 4.8
- TGR: biochemical pActivity 4.6

Compound: PD212689
